GO term: mRNA cytidine N-acetyltransferase activity
Species: Dictyostelium discoideum
Database: Gene Ontology annotations
Description: Catalysis of the reaction: a cytidine in mRNA + acetyl-CoA + ATP + H2O = ADP + an N(4)-acetylcytidine in mRNA + CoA + H+ + phosphate.
Identifier: GO:0106162
Parent terms: is a N-acetyltransferase activity; is a catalytic activity, acting on a nucleic acid
Aspect: molecular function
Evidence codes: IBA biological aspect of ancestor

Genes annotated directly (1):
- nat10 (hypothetical protein): enables, IBA
